Organism: Homo sapiens
Source: Enrichr library Rummagene signatures
Set type: gene sets mined from supplementary tables of open-access papers
Resource: https://rummagene.com/

Labelled up (69):
ABCA12, ADM2, ARRDC3, BBC3, BCL3, BIRC3, CCL2, CCL20, CENPA, CHAC1, CIART, CREBRF, CXCL1, CXCL2, CXCL3, DDIT4, DEPP1, ELF3, ELF5, EREG, FA2H, FBXO32, FRY, GABRP, GDF15,
GEM, HMMR, HSPA1A, HSPA1L, IL17C, IL20, KIF21B, KLF2, MKI67, MMP13, NAALADL2, NEBL, NFKBIA, NGFR, NOD2, NR1D1, PER2, PER3, PGLYRP3, PLA2G4E, PLK1, PRDM1, RASGEF1B, RHOB, SLC34A2,
SLC6A9, SLC7A11, SLCO4A1, SLIT1, SORCS2, SOX21, STC2, SULT1E1, TCP11L2, TEF, TJP3, TNF, TNFAIP2, TNFSF15, TRIM2, TSHZ2, UTS2, VLDLR, ZC3H12A

Gene list: PMC4618526-pone.0140979.s002.xlsx-up-regulated Genes CTRL cells-ID
Study: PMC4618526
